Disease: B4GALT7-related spondylodysplastic Ehlers-Danlos syndrome
Species: Homo sapiens
Database: Orphanet rare diseases and associated genes
Description: A form of spondylodysplastic Ehlers-Danlos syndrome due to variants in B4GALT7 and characterized by short stature, variable degrees of muscle hypotonia, joint hypermobility, especially of the hands, and bowing of limbs. Additional features include the typical craniofacial gestalt (mid-face hypoplasia, round, flat face, proptosis and narrow mouth), hyperextensible skin that is soft, thin, translucent and doughy, delayed motor and/or cognitive development, characteristic radiographic findings (such as radio-ulnar synostosis, radial head subluxation or dislocation, metaphyseal flaring and osteopenia) and ocular abnormalities.
Identifier: ORPHA:75496
Parent terms: is a Congenital disorder of glycosylation-related bone disorder; is a Syndrome with synostosis or other joint formation defect; is a Spondylodysplastic Ehlers-Danlos syndrome; is a Multiple congenital anomalies/dysmorphic syndrome-intellectual disability; is a Disorder of O-xylosylglycan synthesis; is a Genetic multiple congenital anomalies/dysmorphic syndrome-intellectual disability

Associated genes (1):
- B4GALT7 (beta-1,4-galactosyltransferase 7): disease-causing germline mutation(s), PMID:15211654
